Disease: alcoholic liver cirrhosis
Species: Homo sapiens
Database: Rat Genome Database disease ontology annotations
Description: FIBROSIS of the hepatic parenchyma due to chronic excess ALCOHOL DRINKING.
Identifier: DOID:14018
Synonyms: Alcoholic Cirrhosis; alcoholic cirrhosis of liver; alcoholic hepatic cirrhosis; Laennec's cirrhosis; Laennec's cirrhosis, alcoholic; portal cirrhosis
Parent terms: is a alcohol-associated liver disease; is a liver cirrhosis
Evidence codes: EXP inferred from experiment; IAGP association of genotype and phenotype; IDA direct assay; IEP expression pattern; IMP mutant phenotype; ISO sequence orthology

Genes annotated directly (54):
- ACTG2 (actin gamma 2, smooth muscle): treatment, ISO PMID:28320086
- ALDH2 (aldehyde dehydrogenase 2 family member): susceptibility, IAGP PMID:11051375; IAGP PMID:23550892; IAGP PMID:29779728
- BCL2 (BCL2 apoptosis regulator): EXP from CTD PMID:23274713
- C3 (complement C3): IEP PMID:9176087
- CAT (catalase): EXP from CTD PMID:23274713
- CNP (2',3'-cyclic nucleotide 3' phosphodiesterase): IEP PMID:16205370
- COL3A1 (collagen type III alpha 1 chain): EXP from CTD PMID:23274713
- CRP (C-reactive protein): severity, IEP PMID:22441510
- CYP2E1 (cytochrome P450 family 2 subfamily E member 1): EXP from CTD PMID:20843640; IMP PMID:29404441
- DDR1 (discoidin domain receptor tyrosine kinase 1): severity, IEP PMID:33173221
- DDR2 (discoidin domain receptor tyrosine kinase 2): ameliorates, ISO PMID:23409069 | disease progression, ISO PMID:21199726
- FABP2 (fatty acid binding protein 2): onset, IAGP PMID:16289894
- GABRG2 (gamma-aminobutyric acid type A receptor subunit gamma2): susceptibility, IAGP PMID:19428381
- IL18BP (interleukin 18 binding protein): IEP PMID:15566508
- IL6 (interleukin 6): EXP from CTD PMID:23274713; IEP PMID:21236309 | treatment, ISO PMID:28320086
- JAK2 (Janus kinase 2): IEP PMID:24619965
- LEP (leptin): IDA PMID:29912265
- MBOAT7 (membrane bound acylglycerophosphatidylinositol O-acyltransferase MBOAT7): EXP from CTD PMID:26482880
- MIR122 (microRNA 122): IEP PMID:28987423
- MIR141 (microRNA 141): EXP from CTD PMID:28545106
- MIR17 (microRNA 17): EXP from CTD PMID:28545106
- MIR193B (microRNA 193b): EXP from CTD PMID:28545106
- MIR338 (microRNA 338): EXP from CTD PMID:28545106
- MIR3615 (microRNA 3615): EXP from CTD PMID:28545106
- MIR421 (microRNA 421): EXP from CTD PMID:28545106
- MIR423 (microRNA 423): EXP from CTD PMID:28545106
- MIR483 (microRNA 483): EXP from CTD PMID:28545106
- MIR484 (microRNA 484): EXP from CTD PMID:28545106
- MIR532 (microRNA 532): EXP from CTD PMID:28545106
- MIR589 (microRNA 589): EXP from CTD PMID:28545106
- MIR629 (microRNA 629): EXP from CTD PMID:28545106
- MIR885 (microRNA 885): EXP from CTD PMID:28545106
- MIR93 (microRNA 93): EXP from CTD PMID:28545106
- MMP13 (matrix metallopeptidase 13): ISO PMID:16286264
- MMP2 (matrix metallopeptidase 2): EXP from CTD PMID:23274713
- MPO (myeloperoxidase): EXP from CTD PMID:19731237
- MTHFR (methylenetetrahydrofolate reductase): susceptibility, IAGP PMID:25987440
- NR1D1 (nuclear receptor subfamily 1 group D member 1): IEP PMID:24497272
- PLAU (plasminogen activator, urokinase): ISO PMID:19615318
- PNPLA3 (patatin like domain 3, 1-acylglycerol-3-phosphate O-acyltransferase): EXP from CTD PMID:19946271
- RELA (RELA proto-oncogene, NF-kB subunit): EXP from CTD PMID:23274713
- SERPINE1 (serpin family E member 1): susceptibility, IAGP PMID:25987440
- SERPINF1 (serpin family F member 1): IEP PMID:27748324
- SMAD3 (SMAD family member 3): EXP from CTD PMID:23274713 | treatment, ISO PMID:18180699
- SOD2 (superoxide dismutase 2): EXP from CTD PMID:19731237 | susceptibility, IAGP PMID:26873981
- TG (thyroglobulin): IDA PMID:6883738
- TGFB1 (transforming growth factor beta 1): EXP from CTD PMID:23274713 | treatment, ISO PMID:28320086
- TIMP1 (TIMP metallopeptidase inhibitor 1): EXP from CTD PMID:23274713
- TLR2 (toll like receptor 2): IEP PMID:18433921
- TLR4 (toll like receptor 4): treatment, IEP PMID:18433921
- TLR9 (toll like receptor 9): IEP PMID:18433921
- TM6SF2 (transmembrane 6 superfamily member 2): EXP from CTD PMID:26482880
- TNF (tumor necrosis factor): EXP from CTD PMID:23274713
- VWF (von Willebrand factor): IEP PMID:33954832
